Pyroptosis drivers, FerrDb: gene and evidence
Organism: Homo sapiens

GBP3: GOBP: positive regulation of pyroptosis [GBP3 promotes Pyroptosis; go]
GBP2: GOBP: positive regulation of pyroptosis [GBP2 promotes Pyroptosis; go]
GBP1: GOBP: positive regulation of pyroptosis [GBP1 promotes Pyroptosis; go]
CASP3: GOBP: positive regulation of pyroptosis [CASP3 promotes Pyroptosis; go]
GBP5: GOBP: positive regulation of pyroptosis [GBP5 promotes Pyroptosis; go]
